determination of adult lifespan
Canis lupus familiaris, Gene Ontology annotations

The pathways that regulate the duration of the adult phase of the life-cycle of an animal.

Identifier: GO:0008340
Parent terms: is a multicellular organismal process
Aspect: biological process
Evidence codes: IBA biological aspect of ancestor; IEA electronic annotation

Genes annotated directly (4):
- COQ7 (coenzyme Q7, hydroxylase): involved in, IBA; IEA
- BBC3 (BCL2 binding component 3): involved in, IEA
- SIRT6 (sirtuin 6): involved in, IEA
- LRRK2 (leucine rich repeat kinase 2): involved in, IEA
